# 3' overhang single-stranded DNA endonuclease activity

Organism: Sus scrofa
Source: Gene Ontology annotations
Aspect: molecular function
Evidence codes: IBA biological aspect of ancestor; IEA electronic annotation

Catalysis of the hydrolysis of ester linkages within 3' overhang single-stranded deoxyribonucleic acid by creating internal breaks.

Genes annotated directly (5):
- ERCC4 (ERCC excision repair 4, endonuclease catalytic subunit): contributes to, IBA; IEA
- ASTE1 (asteroid homolog 1): enables, IEA
- XRCC1 (X-ray repair cross complementing 1): contributes to, IEA
- ERCC1 (ERCC excision repair 1, endonuclease non-catalytic subunit): contributes to, IEA
- SND1 (staphylococcal nuclease and tudor domain containing 1): enables, IEA

Identifier: GO:1990599
Synonyms: 3' overhang single-stranded DNA endodeoxyribonuclease activity
Parent terms: is a single-stranded DNA endonuclease activity
